# Beta 4-glycosyltransferases

Organism: Homo sapiens
Source: HGNC gene groups

References: PMID:16979334.

Members (17):
- B4GALT4 (beta-1,4-galactosyltransferase 4)
- B4GALNT3 (beta-1,4-N-acetyl-galactosaminyltransferase 3)
- B4GALT1 (beta-1,4-galactosyltransferase 1)
- B4GALT3 (beta-1,4-galactosyltransferase 3)
- CHPF (chondroitin polymerizing factor)
- B4GALT2 (beta-1,4-galactosyltransferase 2)
- CSGALNACT1 (chondroitin sulfate N-acetylgalactosaminyltransferase 1)
- B4GALNT4 (beta-1,4-N-acetyl-galactosaminyltransferase 4)
- B4GALNT1 (beta-1,4-N-acetyl-galactosaminyltransferase 1)
- B4GALT5 (beta-1,4-galactosyltransferase 5)
- CSGALNACT2 (chondroitin sulfate N-acetylgalactosaminyltransferase 2)
- CHSY3 (chondroitin sulfate synthase 3)
- CHSY1 (chondroitin sulfate synthase 1)
- B4GALT6 (beta-1,4-galactosyltransferase 6)
- B4GALT7 (beta-1,4-galactosyltransferase 7)
- B4GALNT2 (beta-1,4-N-acetyl-galactosaminyltransferase 2 (SID blood group))
- CHPF2 (chondroitin polymerizing factor 2)

Identifier: HGNC group 425
Parent terms: subgroup of Glycosyltransferases
